Disease: Impaired proprioception
Species: Homo sapiens
Database: DisGeNET, all sources
UMLS: C1856691
Class: Finding

Score 0.1 to 0.3 (15):
- ATN1 (atrophin 1)
- FXN (frataxin)
- MPV17 (mitochondrial inner membrane protein MPV17)
- PDYN (prodynorphin)
- POLG (DNA polymerase gamma, catalytic subunit)
- RTN2 (reticulon 2)
- ATXN1 (ataxin 1)
- VAMP1 (vesicle associated membrane protein 1)
- STUB1 (STIP1 homology and U-box containing protein 1)
- SETX (senataxin)
- PLEKHG4 (pleckstrin homology and RhoGEF domain containing G4)
- SAR1B (secretion associated Ras related GTPase 1B)
- GBA2 (glucosylceramidase beta 2)
- REEP1 (receptor accessory protein 1)
- VPS37A (VPS37A subunit of ESCRT-I)
